Organism: Homo sapiens
Source: Enrichr library PFOCR Pathways 2023
Set type: genes read from a pathway figure of a published paper
Resource: https://pfocr.wikipathways.org/

Genes (20):
- IRF3 (interferon regulatory factor 3)
- MNDAL
- IFI213
- IFI214
- IL6 (interleukin 6)
- CCL4 (C-C motif chemokine ligand 4)
- IFI207
- IFI16 (interferon gamma inducible protein 16)
- IFI208
- IFI209
- CXCL10 (C-X-C motif chemokine ligand 10)
- IFI206
- CD4 (CD4 molecule)
- IFI205
- IFI203
- IFI211
- CGAS (cyclic GMP-AMP synthase)
- TBK1 (TANK binding kinase 1)
- IFI203-PS
- IFI204

Gene set: PMC6948367 F2
Study: PMC6948367
